# nephrotic syndrome type 12

Organism: Danio rerio
Source: Alliance of Genome Resources disease annotations
Evidence codes: IEA electronic annotation

A familial nephrotic syndrome characterized by early childhood onset of steroid-resistant progressive renal failure with focal segmental glomerulosclerosis that has material basis in homozygous or compound heterozygous mutation in the NUP93 gene on chromosome 16q13.

Associated genes (1):
- nup93 (nucleoporin 93): implicated via orthology, IEA based on NUP93 (Hsa), Nup93-1 (Dme), Nup93-2 (Dme)

Identifier: DOID:0080387
Synonyms: NPHS12; NUP93-RELATED CONDITION; NUP93-RELATED DISORDERS
Parent terms: is a autosomal recessive disease; is a familial nephrotic syndrome
